# forearm dermis

Organism: Mus musculus
Source: Alliance of Genome Resources curated wild-type expression
Aspect: anatomical structure

Genes expressed here (1):
- Fgf10 (fibroblast growth factor 10): (TS22, RNA in situ) PMID:16123981

Identifier: EMAPA:18057
Parent terms: part of forearm skin; part of forelimb dermis
